thyroid dyshormonogenesis 2A
Homo sapiens, Rat Genome Database disease ontology annotations

A familial thyroid dyshormonogenesis that has material basis in homozygous or compound heterozygous mutation in TPO on chromosome 2p25.3.

Identifier: DOID:0112186
Synonyms: congenital hypothyroidism due to dyshormonogenesis 2A; deficiency of iodide peroxidase; genetic defect in thyroid hormonogenesis 2A; iodide peroxidase deficiency; TDH2A; thyroid peroxidase deficiency
Parent terms: is a autosomal recessive disease; is a familial thyroid dyshormonogenesis
Evidence codes: EXP inferred from experiment; IAGP association of genotype and phenotype

Genes annotated directly (1):
- TPO (thyroid peroxidase): EXP from CTD; IAGP from ClinVar; IAGP from OMIM; 3 more
